MAPK8 (mitogen-activated protein kinase 8)
Homo sapiens, KEA3, Cheng.PPI library

Content: binding partners compiled by Cheng and colleagues

Interacting proteins (123):
RPS6KB1, ELK1, ELP1, GANAB, HIVEP1, PAX2, PRKDC, SHC1, EEF2K, JUNB, FASLG, MAP3K7, MAPKBP1, RBM15, CRK, FZR1, DUSP22, DUSP8, BCAR1, GUCY1A1, KRT17, MAPK8IP3, HRAS, HSPA8, DUSP16,
ZNF219, BMPR2, IRS1, TNFRSF10B, RPLP2, CCDC88C, RHOA, MAP3K2, RET, PRKD1, PIAS2, SCOC, FLNB, CEBPA, SIRT1, MYC, KRT8, GSTP1, IL27RA, BCL2, H2AX, RASSF1, SH2D3A, MAPK8IP2, NKAPD1,
MAP1B, REL, PPARG, STAT3, MAPK14, MAPK8IP1, YWHAZ, COPS2, PNRC1, DUSP4, CRKL, BMF, MAP2K4, BCL2L1, DUSP7, MAP3K1, XRCC6, NFATC2, EZR, BCL2L11, SPAG9, HDAC9, DUSP1, RAF1, IRAK1,
FAS, MAPK3, WWOX, JDP2, SNCG, NFE2, HSF1, ELK3, FAM193B, SNCA, MSN, SMAD3, JUND, ITCH, CAMP, SH3BP5, GFPT1, SMAD2, ARHGDIA, SCAND1, HSD17B4, NF2, ID2, HSF4, CDT1,
DUSP10, TNFRSF1A, PXN, TP73, ATF2, MAP2K7, HDAC1, TP53, SPIB, GARS1, TNFSF11, NR3C1, MKNK2, TRAF6, BAD, MAPK1, SSU72, TFCP2, CBL, CDKN1A, FADD, RAD18, JKAMP
